# negative regulation of epidermal growth factor receptor signaling pathway

Organism: Sus scrofa
Source: Gene Ontology annotations
Aspect: biological process
Evidence codes: IBA biological aspect of ancestor; IEA electronic annotation

Any process that stops, prevents, or reduces the frequency, rate or extent of epidermal growth factor receptor signaling pathway activity.

Genes annotated directly (3):
- SPRY1 (sprouty RTK signaling antagonist 1): involved in, IBA
- SPRY2 (sprouty RTK signaling antagonist 2): involved in, IBA
- SPRY3 (sprouty RTK signaling antagonist 3): involved in, IBA

Genes annotated directly: involved in, IBA; IEA (4):
- CBL (Cbl proto-oncogene)
- CBLC (Cbl proto-oncogene C)
- RNF115 (ring finger protein 115)
- ZFYVE28 (zinc finger FYVE-type containing 28)

Genes annotated directly: involved in, IEA (6):
EGFR MVP NUP62 PTPRJ ERRFI1 ITGA1

Identifier: GO:0042059
Synonyms: down regulation of epidermal growth factor receptor signaling pathway; down-regulation of epidermal growth factor receptor signaling pathway; downregulation of epidermal growth factor receptor signaling pathway; negative regulation of EGF receptor signaling pathway; negative regulation of EGF receptor signalling pathway; negative regulation of EGFR signaling pathway
Parent terms: is a regulation of epidermal growth factor receptor signaling pathway; is a negative regulation of ERBB signaling pathway
Regulates: negatively regulates epidermal growth factor receptor signaling pathway
Child terms with annotated genes: negative regulation of epidermal growth factor-activated receptor activity (1)
